PRDM6 (PR/SET domain 6)
Homo sapiens, ChEA3 tissue library, cervix

Content: genes co-expressed with the factor in samples of this tissue

Co-expressed genes (300):
BTBD3, EDIL3, HECTD2, MAGI1, C7orf25, JPH1, AC124312.1, FAM133A, RP11-144O23.8, KCNG3, ROBO2, ATPSCKMT, OXCT1, PIK3R3, HTR2C, TUB, ROBO1, STAC2, ITPRID2, FDPS, CTD-3236F5.1, STXBP5, SCD, COL4A4, FAM13C,
SNAP25, TBC1D4, ADAMTS10, LSS, PIEZO2, CCDC34, EYA4, MEGF9, LGR4, C1QTNF3, CDC42BPA, LMBRD2, CH17-64J14.4, IL11RA, ARMCX2, CNR1, SLC9A6, ACLY, TBX15, PDE3A, TAS2R10, LHX9, PDE8B, RP11-411B10.4, RHOBTB1,
ERVV-2, PROC, SRD5A1, TMEM97, TENT5A, CTC-295J13.3, SPINK6, OR7E162P, CERK, MSI2, STK32B, GRM8, EPHX1, PLAGL1, COL4A3, SREBF2, GABRG2, ENOX1, PDE3B, RP13-210D15.8, TARBP1, CHD3, DCLK2, FNDC3A, RP11-490K7.4,
RP11-586E1.1, WNT5A, SLCO1B1, NUP160, PPARGC1A, RP11-573M3.3, CDH2, PALM2AKAP2, SREK1, IGSF10, DENND5B, RP11-184I16.3, RP11-64D22.1, ICE1, LUC7L2, RAB11FIP1P1, HMX2, NCAM2, PTX4, MYCBP2, UNC5C, BMPER, GGT4P, TAS2R14, ASPH,
CTNNB1, USP47, C4orf17, CHST8, EN1, RP11-341D18.5, MPDZ, NXPH2, PSIP1, RP11-1267H10.2, MARCHF6, CNTF, DPY19L2P4, CFAP44, SHTN1, RP1-290F12.3, RP11-219A15.1, ERG, HNRNPU, RP11-568G11.4, ATP9A, GALNT7, MFAP2, HNRNPA2B1, COL5A1,
CRTAC1, NRBP2, PDE4A, ARHGAP21, PDX1, LANCL1, CELF1, OTUD3, LRP11, DDX42, PCSK9, MYO10, ZNF300, RP4-816N1.8, METAP1D, ZDBF2, PDE4D, GJB7, IGFL3, GAPDHP71, TAS2R20, STOX2, ARSB, ACSL3, USP24,
NKAIN3, DLX5, HSPE1P21, ANAPC5, MTCO1P1, PRKAA2, ACAT2, AC026348.1, FADS1, HP1BP3, PDCD4, YAP1P1, CLDN2, CABLES1, RP11-527L4.9, RPSAP72, CDH12P2, ASB14, DPY19L1, DOCK11, AGPS, IFT172, STT3B, SLC22A3, BICD1,
PDE10A, ARGLU1, USP13, PVRIG, SLC10A5, GLT8D1, TEAD1, TSPAN3, NELL2, GULP1, SPIN2B, FABP7P2, GABRE, PMCH, SULT4A1, CPSF6, TM7SF3, CDKN2C, SF3B1, C5orf24, FADS2, UPF3A, ROCK2, HNRNPH1, PCOLCE2,
NKX3-2, RNF150, SPINK13, PARPBP, DMXL1, C1GALT1P1, DGKD, CCN3, USP48, STK36, PXDN, AC073052.1, CLASP2, FAM217A, ALDH3A2, ARHGAP42, PRKDC, VPS13A, RP11-686D22.10, RABEP1, PCDH7, TSHZ2, SETD2, BOLA2P2, TNFRSF11B,
DLG4, UBE2G2, CTD-2384B9.1, CBLB, COBL, HS6ST3, NR2C2, LUC7L3, GLIS1, ZNF503, AEBP2, VEGFD, GGT2P, UBP1, GNAL, BMP1, TKT, SPIN3, RBM26, CYP51A1, CTD-2272D18.2, DHCR7, DDX17, SLC16A9, PAX4,
ZNF248, CRYGS, CRYZP1, FNBP4, LARS1, TAS2R15P, ETAA1, CLDN20, C6, WDR19, SCML1, HSPA8P15, TEX56P, AKR1C4, CRLF1, CTD-2553L13.7, DNM3, RP11-56B16.2, YTHDC2, RPL38P3, COL4A5, ANKRD20A8P, SAFB2, UNC13B, UST,
CH17-8C20.4, ACAP3, DMRTA1, RP11-300D11.3, KCTD10P1, TRAF5, LZTFL1, OTULINL, SUMF1, RP11-241F15.3, ADAMTS3, VWA8, SETD5, PDE6C, TUT4, HS6ST2, RP11-159D12.5, ASPM, STMN4, CDON, ENAH, SP8, PTPN4, RP11-241F15.10, SLC35D3
